Organism: Caenorhabditis elegans
Source: WormBase anatomy annotations

Genes expressed here (4):
- egl-18 (Putative transcription factor egl-18): WBPaper00053295
- elt-1 (GATA-type domain-containing protein;Transcription factor elt-1): WBPaper00053295
- lon-3 (Cuticle collagen lon-3): WBPaper00005272
- mcm-4 (DNA replication licensing factor mcm-4): WBPaper00037904

Structure: H2R.p
post-embryonic cell of pedigree H2R.p
Identifier: WBbt:0007157
Parent terms: is a post-embryonic cell
